Organism: Homo sapiens
Source: Gene Ontology annotations
Aspect: biological process
Evidence codes: IBA biological aspect of ancestor; IDA direct assay; IEA electronic annotation; ISS sequence or structural similarity; TAS traceable author statement

Genes annotated directly (4):
- TYR (tyrosinase): involved in, TAS PMID:7704033
- SLC45A2 (solute carrier family 45 member 2): involved in, IDA (occurs in melanosome) PMID:32966160; ISS; IBA; IEA
- DCT (dopachrome tautomerase): involved in, TAS PMID:8206391; ISS; IBA; IEA
- OCA2 (OCA2 melanosomal transmembrane protein): involved in, IDA PMID:25513726; IDA (occurs in melanosome) PMID:32966160

GO term: melanin biosynthetic process from tyrosine
The chemical reactions and pathways resulting in the formation of melanin from other compounds, including tyrosine.
Identifier: GO:0006583
Synonyms: melanin anabolism from tyrosine; melanin formation from tyrosine; melanin synthesis from tyrosine
Parent terms: is a melanin biosynthetic process
